Organism: Caenorhabditis elegans
Source: TFLink, small- and large-scale evidence

Targets (13):
- ears-2 (Nondiscriminating glutamyl-tRNA synthetase EARS2, mitochondrial)
- rpl-15 (Large ribosomal subunit protein eL15)
- sre-23 (Serpentine Receptor, class E (Epsilon))
- twk-5 (Potassium channel domain-containing protein)
- lev-9 (Protein lev-9)
- sec-15 (Exocyst complex component 6)
- hach-1 (3-hydroxyisobutyryl-CoA hydrolase, mitochondrial)
- wrt-3 (Warthog protein 3)
- rpl-3 (Large ribosomal subunit protein uL3)
- mrps-28 (Mitochondrial Ribosomal Protein, Small)
- gcy-33 (Soluble guanylate cyclase gcy-33;guanylate cyclase)
- nmad-1 (DNA N6-methyl adenine demethylase)
- mom-1 (Protein-serine O-palmitoleoyltransferase porcupine)

Transcription factor: gmeb-2 (SAND domain-containing protein)
